Organism: Dictyostelium discoideum
Source: Gene Ontology annotations
Aspect: molecular function
Evidence codes: IEA electronic annotation; ISS sequence or structural similarity

Genes annotated directly (1):
- lkhA: enables, IEA; ISS

GO term: epoxide hydrolase activity
Catalysis of the reaction: an epoxide + H2O = an ethanediol.
Identifier: GO:0004301
Parent terms: is a ether hydrolase activity
